GO term: electron transfer activity
Species: Candida parapsilosis CDC317
Database: Gene Ontology annotations
Description: A molecular function representing the directed movement of electrons from one molecular entity to another, typically mediated by electron carriers or acceptors, resulting in the transfer of energy and/or the reduction-oxidation (redox) transformation of chemical species. This activity is fundamental to various biological processes, including cellular respiration and photosynthesis, as well as numerous enzymatic reactions involved in metabolic pathways.
Identifier: GO:0009055
Parent terms: is a molecular_function
Child terms with annotated genes: cytochrome-c oxidase activity (4); electron-transferring-flavoprotein dehydrogenase activity (1); quinol-cytochrome-c reductase activity (1); NADH dehydrogenase (ubiquinone) activity (8)
Aspect: molecular function
Evidence codes: IEA electronic annotation

Genes annotated directly: enables, IEA (8):
COX15, cox3, CPAR2_201090, CPAR2_210360, CPAR2_700040, CYT1, cytb, SDH2

Further genes annotated to more specific terms (12):
nad4, cox1, CPAR2_210500, FESUR1, NDH51, CPAR2_200690, CPAR2_303810, nad3, cox2, ALI1, nad5, CapafMp11
